Organism: Homo sapiens
Source: Harmonizome dataset GO Biological Process Annotations 2015
Set type: biological process

Genes (48):
ZP1, ARSA, FETUB, CCT2, HVCN1, ADAM30, CCT8, SPAM1, IZUMO1R, SPACA3, ADAM21, ADAM2, HSPA1L, TNP2, CATSPER1, GLIPR1L1, CCT6A, CCT5, TCP1, ADAM20, CCT7, CATSPERB, KCNU1, ATP8B3, ZAN,
ZPBP2, CATSPERG, CATSPERD, B4GALT1, CCT3, CATSPER2, ACR, CATSPER3, UBAP2L, OVGP1, SPA17, H1-6, CRISP1, ZP3, PCSK4, CCT4, IZUMO1, ZPBP, ZP2, ZP4, CATSPER4, PRSS37, CLGN

Gene set: sperm-egg recognition
The initial contact step made between the sperm plasma membrane and outer layer of the egg during fertilization. (Gene Ontology, GO_0035036)
Link: http://amigo.geneontology.org/amigo/term/GO:0035036
